Gene set: NLRP12-associated hereditary periodic fever syndrome ORPHA:247868
Species: Homo sapiens
Database: Enrichr library Orphanet Augmented 2021
Set type: genes associated with a disease
Resource: http://www.orphadata.org/

Genes (101):
- AC011380
- AC018755
- AC079325
- ADGRE2 (adhesion G protein-coupled receptor E2)
- ADGRE3 (adhesion G protein-coupled receptor E3)
- APOBEC3A (apolipoprotein B mRNA editing enzyme catalytic subunit 3A)
- ARL11 (ARF like GTPase 11)
- BEND2 (BEN domain containing 2)
- C11orf21 (chromosome 11 open reading frame 21)
- C16orf54 (chromosome 16 open reading frame 54)
- C5AR1 (complement C5a receptor 1)
- C5AR2 (complement C5a receptor 2)
- CD300E (CD300e molecule)
- CD300LB (CD300 molecule like family member b)
- CD300LF (CD300 molecule like family member f)
- CEACAM3 (CEA cell adhesion molecule 3)
- CEACAM4 (CEA cell adhesion molecule 4)
- CFP (complement factor properdin)
- CLEC12A (C-type lectin domain family 12 member A)
- CLEC12B (C-type lectin domain family 12 member B)
- CLEC1B (C-type lectin domain family 1 member B)
- CLEC4D (C-type lectin domain family 4 member D)
- CLEC4E (C-type lectin domain family 4 member E)
- CLEC7A (C-type lectin domain containing 7A)
- CMTM2 (CKLF like MARVEL transmembrane domain containing 2)
- CNR2 (cannabinoid receptor 2)
- CR1 (complement C3b/C4b receptor 1 (Knops blood group))
- CSF2RA (colony stimulating factor 2 receptor subunit alpha)
- CSF3R (colony stimulating factor 3 receptor)
- CXCR1 (C-X-C motif chemokine receptor 1)
- CXCR2 (C-X-C motif chemokine receptor 2)
- DPEP2 (dipeptidase 2)
- FCAR (Fc alpha receptor)
- FCGR3B (Fc gamma receptor IIIb)
- FCN1 (ficolin 1)
- FFAR2 (free fatty acid receptor 2)
- FGR (FGR proto-oncogene, Src family tyrosine kinase)
- FPR1 (formyl peptide receptor 1)
- FPR2 (formyl peptide receptor 2)
- GAPT (GRB2 binding adaptor protein, transmembrane)
- GPR141 (G protein-coupled receptor 141)
- HK3 (hexokinase 3)
- IGSF6 (immunoglobulin superfamily member 6)
- IL12RB1 (interleukin 12 receptor subunit beta 1)
- IL17RA (interleukin 17 receptor A)
- ITGAX (integrin subunit alpha X)
- LAT2 (linker for activation of T cells family member 2)
- LILRA1 (leukocyte immunoglobulin like receptor A1)
- LILRA2 (leukocyte immunoglobulin like receptor A2)
- LILRA3 (leukocyte immunoglobulin like receptor A3)
- LILRA5 (leukocyte immunoglobulin like receptor A5)
- LILRA6 (leukocyte immunoglobulin like receptor A6)
- LILRB2 (leukocyte immunoglobulin like receptor B2)
- LILRB3 (leukocyte immunoglobulin like receptor B3)
- LIPN (lipase family member N)
- LRRC25 (leucine rich repeat containing 25)
- LST1 (leukocyte specific transcript 1)
- MCEMP1 (mast cell expressed membrane protein 1)
- MEFV (MEFV innate immunity regulator, pyrin)
- MNDA (myeloid cell nuclear differentiation antigen)
- MYO1F (myosin IF)
- NCF1 (neutrophil cytosolic factor 1)
- NCF1B (neutrophil cytosolic factor 1B (pseudogene))
- NCR1 (natural cytotoxicity triggering receptor 1)
- NFAM1 (NFAT activating protein with ITAM motif 1)
- NIBAN3 (niban apoptosis regulator 3)
- NLRP12 (NLR family pyrin domain containing 12)
- NLRP9P1 (NLR family pyrin domain containing 9 pseudogene 1)
- OR52K3P (olfactory receptor family 52 subfamily K member 3 pseudogene)
- P2RY13 (purinergic receptor P2Y13)
- PADI4 (peptidyl arginine deiminase 4)
- PEAK3 (PEAK family member 3)
- PILRA (paired immunoglobin like type 2 receptor alpha)
- PRAM1 (PML-RARA regulated adaptor molecule 1)
- PROK2 (prokineticin 2)
- PSTPIP1 (proline-serine-threonine phosphatase interacting protein 1)
- RASGRP4 (RAS guanyl releasing protein 4)
- RETN (resistin)
- RGS18 (regulator of G protein signaling 18)
- RNASE2 (ribonuclease A family member 2)
- S100A12 (S100 calcium binding protein A12)
- SCIMP (SLP adaptor and CSK interacting membrane protein)
- SIGLEC10 (sialic acid binding Ig like lectin 10)
- SIGLEC14 (sialic acid binding Ig like lectin 14)
- SIGLEC5 (sialic acid binding Ig like lectin 5)
- SIGLEC9 (sialic acid binding Ig like lectin 9)
- SIRPB1 (signal regulatory protein beta 1)
- SIRPB2 (signal regulatory protein beta 2)
- SIRPD (signal regulatory protein delta)
- SLC11A1 (solute carrier family 11 member 1)
- SLC24A4 (solute carrier family 24 member 4)
- SLC26A8 (solute carrier family 26 member 8)
- SLC4A1 (solute carrier family 4 member 1 (Diego blood group))
- TLR8 (toll like receptor 8)
- TREM1 (triggering receptor expressed on myeloid cells 1)
- TREML1 (triggering receptor expressed on myeloid cells like 1)
- TREML2 (triggering receptor expressed on myeloid cells like 2)
- TREML4 (triggering receptor expressed on myeloid cells like 4)
- TSPAN16 (tetraspanin 16)
- VENTX (VENT homeobox)
- VSTM1 (V-set and transmembrane domain containing 1)
